# IRE1-mediated unfolded protein response

Organism: Sus scrofa
Source: Gene Ontology annotations
Aspect: biological process
Evidence codes: IBA biological aspect of ancestor; IEA electronic annotation; ISS sequence or structural similarity

The series of molecular signals mediated by the endoplasmic reticulum stress sensor IRE1 (Inositol-requiring transmembrane kinase/endonuclease). Begins with activation of IRE1 in response to endoplasmic reticulum (ER) stress, and ends with regulation of a downstream cellular process, e.g. transcription. One target of activated IRE1 is the transcription factor HAC1 in yeast, or XBP1 in mammals; IRE1 cleaves an intron of a mRNA coding for HAC1/XBP1 to generate an activated HAC1/XBP1 transcription factor, which controls the up regulation of UPR-related genes. At least in mammals, IRE1 can also signal through additional intracellular pathways including JNK and NF-kappaB.

Genes annotated directly (2):
- ERN2 (endoplasmic reticulum to nucleus signaling 2): involved in, IBA
- VAPB (VAMP associated protein B and C): involved in, IEA; ISS

Genes annotated directly: involved in, IEA (6):
- ERN1 (endoplasmic reticulum to nucleus signaling 1)
- HSPA5 (heat shock protein family A (Hsp70) member 5)
- PARP16 (poly(ADP-ribose) polymerase family member 16)
- PTPN1 (protein tyrosine phosphatase non-receptor type 1)
- RTCB (RNA 2',3'-cyclic phosphate and 5'-OH ligase)
- TSLIG1 (tRNA splicing ligase complex subunit 1)

Identifier: GO:0036498
Synonyms: endoplasmic reticulum unfolded protein response; IRE1 signaling; IRE1 branch of UPR; UPR signaling by IRE1 stress sensor
Parent terms: is a endoplasmic reticulum unfolded protein response
